# guanyl-nucleotide exchange factor complex

Organism: Mus musculus
Source: Gene Ontology annotations
Aspect: cellular component
Evidence codes: IBA biological aspect of ancestor; IDA direct assay; IEA electronic annotation; ISO sequence orthology

A protein complex that stimulates the exchange of guanyl nucleotides associated with a GTPase.

Genes annotated directly (10):
- C9orf72 (C9orf72, member of C9orf72-SMCR8 complex): part of, IEA; ISO
- Dgki (diacylglycerol kinase, iota): part of, IDA PMID:15894621
- Dock1 (dedicator of cytokinesis 1): part of, ISO
- Elmo1 (engulfment and cell motility 1): part of, IDA PMID:11595183; IBA; IEA; ISO
- Kndc1 (kinase non-catalytic C-lobe domain (KIND) containing 1): part of, IDA PMID:17984326; IBA
- Pde3b (phosphodiesterase 3B, cGMP-inhibited): part of, ISO
- Rap1a (Rap1a member of RAS oncogene family): part of, IDA PMID:15894621
- Rasgrp3 (RAS, guanyl releasing protein 3): part of, IDA PMID:15894621
- Smcr8 (Smith-Magenis syndrome chromosome region, candidate 8 homolog (human)): part of, IBA; IEA; ISO
- Wdr41 (WD repeat domain 41): part of, IEA; ISO

Further genes annotated to more specific terms (17):
Ccz1 Lamtor4 Lamtor1 Mon1a Eif2b4 Rmc1 Lamtor2 Slc38a9 Eif2b5 Eif2b2 Lamtor5 Eif2b3 Mon1b Eif2b1 Rgp1 Ric1 Lamtor3

Identifier: GO:0032045
Parent terms: is a intracellular protein-containing complex
Child terms with annotated genes: eukaryotic translation initiation factor 2B complex (5); Ric1-Rgp1 guanyl-nucleotide exchange factor complex (2); Mon1-Ccz1 complex (4); Ragulator complex (6)
